# catechol 1,2-dioxygenase activity

Organism: Candida albicans SC5314
Source: Gene Ontology annotations
Aspect: molecular function
Evidence codes: IDA direct assay; IEA electronic annotation

Catalysis of the reaction: catechol + O2 = cis,cis-muconate.

Genes annotated directly (2):
- CAALFM_C207250CA (uncharacterized protein): enables, IEA
- HQD2: enables, IDA PMID:17089147; IEA

Identifier: GO:0018576
Parent terms: is a oxidoreductase activity, acting on single donors with incorporation of molecular oxygen, incorporation of two atoms of oxygen
